PAX5 (paired box 5)
Homo sapiens, TransmiR v3, literature

Activated microRNAs (3):
- hsa-mir-106a: chondrocytes, ChIP, Luciferase reporter assay; PMID 29858052
- hsa-mir-142: MCF-7, ChIP, Luciferase reporter assay; PMID 37403081
- hsa-mir-648: PMID 25403488

Repressed microRNAs (2):
- hsa-mir-16-1: PMID 23995789
- hsa-mir-15a: PMID 23995789
